Gene set: Bariatric surgery
Species: Homo sapiens
Database: Enrichr library PheWeb 2019
Set type: genes mapped to variants associated with a trait
Resource: http://pheweb.sph.umich.edu/

Genes (21):
- AC005779.2
- AC006126.3
- CCSER1 (coiled-coil serine rich protein 1)
- CDH8 (cadherin 8)
- COG6 (component of oligomeric golgi complex 6)
- COX7C (cytochrome c oxidase subunit 7C)
- DACH1 (dachshund family transcription factor 1)
- DIAPH2 (diaphanous related formin 2)
- DRAM1 (DNA damage regulated autophagy modulator 1)
- DYNLRB2 (dynein light chain roadblock-type 2)
- FBP2 (fructose-bisphosphatase 2)
- FHOD3 (formin homology 2 domain containing 3)
- FLJ00325
- MARK4 (microtubule affinity regulating kinase 4)
- MDGA2 (MAM domain containing glycosylphosphatidylinositol anchor 2)
- MMRN1 (multimerin 1)
- MTRNR2L13 (MT-RNR2 like 13 (pseudogene))
- NEDD4L (NEDD4 like E3 ubiquitin protein ligase)
- SH3TC1 (SH3 domain and tetratricopeptide repeats 1)
- SNX5 (sorting nexin 5)
- UBE2E1 (ubiquitin conjugating enzyme E2 E1)
